Compound: methysergide
Species: Homo sapiens
Database: DSigDB
Evidence: approved drug, ChEMBL activity

Targets (6):
- ALDH1A1 (aldehyde dehydrogenase 1 family member A1): Potency 3162.3 nM
- VDR (vitamin D receptor): Potency 28183.8 nM
- EHMT2 (euchromatic histone lysine methyltransferase 2): Potency 6309.6 nM
- DRD1 (dopamine receptor D1): Potency 1000.0 nM
- RECQL (RecQ like helicase): Potency 39810.7 nM
- RGS4 (regulator of G protein signaling 4): Potency 18887.6 nM
